POU2F3 (POU class 2 homeobox 3)
Homo sapiens, ChEA3 tissue library, lymphatic

Content: genes co-expressed with the factor in samples of this tissue

Co-expressed genes (300):
DAPL1, KLK10, KLK11, LRRTM1, PRKCI, RP11-64D22.5, SCGB2A1, DPEP3, RP11-112L18.1, M1AP, RP13-644M16.1, CTCFL, KLK7, MTND5P35, TNNI3, EPHX3, OR7E28P, C1QL4, CHEK2P3, CLDN3, RP11-17M15.4, RP13-644M16.5, OR2W1, LAMC2, ESRP1,
H1-1, LEMD1, OR7E89P, TRHR, MTND5P30, HHLA1, SLC34A2, RP11-14I2.2, DSP, KLK8, GABRP, SPON1, PTGS1, LRRK1, OR5D17P, MTCYBP5, AC002075.3, SPINT2, MECOM, MTCO3P8, OR9G3P, CYP4A27P, LAPTM4B, MTND5P27, KCTD1,
IGKV1-12, CRABP2, SCGB3A2, PRSS37, RP11-126O22.3, PCDHA6, MRPL35P1, MTCO1P47, MTCO1P55, KLK6, ROS1, MTATP6P9, PRIMA1, ESR1, OR10C1, KRTAP11-1, RP3-399J4.1, IGLV3-27, CTB-95B16.1, KLK13, KCNK15, FXYD4, SMR3A, OR5AZ1P, MTND5P9,
CLEC5A, CDK16, LRRC15, OR14J1, RP11-126O22.6, ARHGEF34P, MTCO2P18, E2F6P4, AHNAK2, VIM2P, MTCO3P18, AP000349.1, AP000349.2, RP11-23E10.4, DEFB4B, GJA8, CST1, OBP2A, AVPR1B, ATXN3, RNF182, WT1, DMBX1, CH17-60O17.7, OR9G9,
NEFMP1, MTCO2P12, ZBTB7C, PBX1, ST6GALNAC5, AC130360.7, INHBA, OR7E5P, AADACP1, EMX2, MTATP6P31, KCNMB2, RP11-126O22.2, CCDC6, PPP1R14C, RP1-81D8.5, PAX8, MTCYBP20, OR51P1P, UGT2B7, RP11-351I24.3, CLDN4, AL031601.4, ATP6V1B1, OR4A50P,
SCNN1A, SNX31, ITGB6, FGFR2, FOLR1, SAMD12, CEP89, MTCO1P12, RP11-507K12.1, RP1-300I2.3, MTND5P3, TRIM64FP, RP11-126O22.9, DSG2, CALB1, DEFB116, MTND6P25, RP11-182E14.1, C19orf33, UPK3B, CTC-260E6.7, XXBAC-BPG13B8.11, UBE2H, VN1R68P, PCDHB17P,
LARP4B, MTND4P5, MEX3A, MUC1, SLC28A3, MSLN, RP11-463C8.5, CTB-31C7.3, RP11-927P21.6, TMEM41A, ITGB1P1, OR7D1P, AADACL3, OR7E116P, VN2R3P, FUT5, VN1R21P, MTCO1P9, HNRNPA1P24, VTCN1, RP11-8L18.2, RP11-468N14.12, TRBV26, RPL12P40, LYPD6B,
CCL11, MXRA5, NEO1, ST6GALNAC2, GNG10P1, HOXD3, MTND6P11, WNK3, SIX4, MTCL2, MTPAP, ALOX12P2, AC007064.25, PCDHA11, PODNL1, RP11-468N14.6, SGPL1, BNIPL, ABHD12B, RP11-629O19.1, NTM, TFAP2C, NCOA6, GLOD5, RP11-19P22.6,
CYB5R2, RHPN2, TPGS2, IGSF9, MARVELD3, EPCAM, CAPNS1, MAPRE1P3, C1orf210, TENM4, IGKV3D-31, PDCL2P1, RP5-1022E24.6, RP11-536C10.19, RAB22A, AC005178.1, ENPP7P5, FXNP1, OR51A2, CXCL10, NOBOX, PLAGL2, SLC29A3, OR9A3P, CCDC120,
MEIS1, MUC16, NDUFA5P9, ANKRD65, ADAMTS12, MMP11, KIAA1328, OR6C69P, KRTAP19-9P, CTD-3051L14.14, CBX1P5, FHIP1A, AC139712.1, HSD11B2, HSPD1P21, MTCYBP29, FANK1, GARIN5A, MTATP6P3, UBA1, RP11-468N14.11, STK35, UTS2B, RPS26P30, SEC31A,
RP11-362M19.1, GID8, CDKL2, RP11-295P22.3, C6orf132, OR2A7, OR9A4, RP11-1082I11.2, ERBB4, PIK3C3, RP11-324J13.3, RP11-303G3.9, KIAA1217, CELSR2, GXYLT2, IGKV1-39, TSEN2P1, THAP12P5, XPR1, PRSS21, FRG2HP, KLF5, SPECC1, CTC-471F3.5, REST,
TSPYL5, TACSTD2, RP5-926E3.1, PCDHA12, ARHGAP8, PUM1, PCDHB3, VANGL2, PABPC1P6, MTND5P6, ARHGEF5, CTD-2085J24.5, CHMP4C, SLC2A1, RP11-98H4.1, ZNF93, FTL, PTGR2, CNKSR1, IGLV4-60, SERTAD4, CGB2, RP11-301M17.2, SLC48A1, BGN
